# deoxyribonucleotide catabolic process

Organism: Macaca mulatta
Source: Gene Ontology annotations
Aspect: biological process
Evidence codes: IEA electronic annotation

The chemical reactions and pathways resulting in the breakdown of a deoxyribonucleotide, a compound consisting of deoxyribonucleoside (a base linked to a deoxyribose sugar) esterified with a phosphate group at either the 3' or 5'-hydroxyl group of the sugar.

Genes annotated directly: involved in, IEA (4):
- DERA (deoxyribose-phosphate aldolase)
- NT5C (5', 3'-nucleotidase, cytosolic)
- NT5M (5',3'-nucleotidase, mitochondrial)
- SAMHD1 (SAM and HD domain containing deoxynucleoside triphosphate triphosphohydrolase 1)

Identifier: GO:0009264
Synonyms: deoxyribonucleotide breakdown; deoxyribonucleotide catabolism; deoxyribonucleotide degradation
Parent terms: is a catabolic process; is a deoxyribonucleotide metabolic process
